HAND1 (heart and neural crest derivatives expressed 1)
Homo sapiens, ChEA3, GTEx co-expression library

Content: the 300 genes whose expression follows the factor's most closely across GTEx samples

Co-expressed genes (299):
MAB21L2, HOXB-AS3, SMIM28, NKX2-3, CHRM2, NTSR1, NKX3-2, HAND2-AS1, HAND2, TACR2, PLA2G2C, LINC01475, GALR2, SAXO6, GJC1, FOXP2, ZACN, CACNA1C, BAG2, ATP2B4, RNF150, PTGFRN, MID1, LIMS2, TBC1D1,
NT5DC3, TIPE1, SERTAD4-AS1, ROR2, LINC01798, KLHL23, FENDRR, ACTG2, HOXD13, CCDC9B, LINC01797, KIZ, CDK8, PGM5, SYDE2, KCNH2, PGM5-AS1, BMP3, GUCY1A1, HMCN2, PPP1R12B, FOXF1, GLP2R, FBXL22, LINC02135,
JCAD, RAB23, NPY4R, CNN1, MYLK, SPOP, TES, PLEKHO1, SVIL, TPM1, SLMAP, ILK, TSPAN2, SMTN, FZD7, PNCK, EML1, ANKFY1, TSPAN11, SRF, SYNM, PHOX2B, HOXD12, DES, RBPMS2,
SEMA3A, MASP1, PBX3, CCL11, HOXB3, KCNQ4, PTBP2, CCDC69, MRGPRF, PDZRN3, BTC, RRP8, MYL6, MYOCD, RASSF3, TEAD3, PDZRN4, CACNA1H, LRIG1, INAFM2, GREM2, SAE1, USP3-AS1, NXN, PDE3B,
SUPT20HL1, POPDC2, EMILIN1, LBR, ZNF219, NME4, PTGS1, BMPR1A, KCNMA1, LRRC3-DT, TSPAN18, PDLIM7, VIP, HDAC4, PPARGC1B, ZEB1, TGFB1I1, LARGE1, DAND5, KANK2, CSRP1, HOXD11, ABL1, DIP2C, LINC01799,
PRPH, COL24A1, FXYD6, PPP1R12C, HEPH, LRCH2, METTL24, SSC5D, RAP1A, CAB39L, DPT, STON1, SEMA3C, PARVA, KCNMB1, TMEM252, CCND2, ARHGEF25, PALLD, DCHS1, TEAD2, OLFML2A, MEIS2, VCL, MAF1,
NRP2, LINC01778, JPH2, MYL9, SCMH1, SMC2-DT, SLC8A1, SUPT20HL2, PLA2G4A, MFHAS1, HOXB4, TMTC2, SORBS1, UBE2Q2, NIBAN1, UBXN10, TMEM35A, LINC01581, HLX, CBY1, ENOX1, PRICKLE2, PDE9A, DHX35, LINC01505,
PTCHD1, STON1-GTF2A1L, MORN5, HSPB8, TAB2, SLC5A7, RAMP1, MRGPRD, MYH11, GLI3, THAP8, HACD1, SOX11, POPDC1, PHLDB2, DCP1B, MEIS1, USP12, DIP2C-AS1, MLXIP, REEP1, LINC01082, MSRB3, C3orf80, CACNA1C-AS1,
PRUNE2, HOXA13, PKIG, TLX2, WNT9A, MBD5, RGS10, OPTC, CORO1C, HOXA11-AS, WFDC1, CALD1, DUSP3, DMPK, PDE3A, PTGR3, KLHDC8B, HOXB2, LRRC3, EHBP1L1, DISP1, FILIP1, TOX, PLXNB3, ACTN1,
SHISAL1, TEAD1, C1GALT1C1L, CAMK2G, ITGA1, TTC23, VEZF1, SPEG, LIPI, CUEDC1, CC2D2A, GTF2A1L, ADAM33, GDE1, KATNAL1, GDNF, REXO2, CHRDL2, WNK2, TSHZ1, DMAC2, MXRA7, GLB1L2, ZC4H2, EPHA7,
LINC00682, STARD13, ATF4, SORBS2, PBX1, GOLPH3, CTPS1, BCL7B, FERMT2, PLN, DENND2B, ARRDC4, FNDC1, JMY, CAVIN2, SYNPO2, CNGA3, QRFP, SYT10, MOB2, HOXA11, WWTR1, IL17RD, AP1S2, DDR2,
MAP3K20, PACERR, HOXD10, SERTAD4, ZNF208, PIEZO1, GEM, LAMA5, C3orf70, DVL3, SAP30L, PPP2R5C, PRIMA1, NEURL1B, ARHGEF26, SACK1D, NOAZFP, PDLIM4, DIXDC1, PRSS23, DCHS2, COQ9, AFAP1, SIPA1L2
